Organism: Mus musculus
Source: ChIP-Atlas target genes
Method: ChIP-seq peaks within 1 kb of the transcription start site, averaged over public experiments; at most 1,000 genes are listed

Genes ranked by mean peak score (998):
Cdkn1a, Chrdl2, Slc10a6, Sptssa, Wnt7b, Insl6, Fam117b, Per1, Tmem229b, Abcb5, Plin4, Map3k6, Asmt, Zfp1, Cdc37l1, A930018P22Rik, Scnn1a, Dapk1, Or6s1, Xkr9, Pdxdc1, Mpv17l, Rab5a, Ggnbp1, Rbm47,
Ifi35, Adh6b, Sspn, Ank3, Lcn2, Ripk4, Galnt11, Trpm3, Helb, Doc2b, Tbc1d9b, Zmynd8, Ptprf, Mt1, Tefm, Eva1c, Ca5b, Oasl1, Ciart, Mad1l1, Arhgef37, Dcstamp, Gpbar1, Nfkbia, Ankle1,
Lca5l, Med30, Smarcd2, Bsph2, Castor2, Fyb2, Gask1b, Pnmt, Mecp2, Ip6k2, Znrf1, Tspan9, Smco4, Itpr2, Faap100, Vars1, D17H6S56E-5, Ttr, Krtap10-35, Cxcl5, Sh3bp2, Tmod3, Urb1, Nfe2l1, Cmtm1,
Clpsl2, Gaa, Defb2, Vmn2r115, Ncaph, Atp6v0a4, Myo1h, Bbs12, Rbks, Babam2, Amy1, Mt2, Vmn2r114, Rrm2b, Tiparp, Tmem135, Fzd4, Sorbs1, AF067061, Tmem144, Slc28a2b, Unc5a, Slc38a4, Fpgs, Msrb1,
Acnat2, Ywhaz, Pkdrej, Pprc1, Msra, Vmn2r117, Serpinf2, Aldh6a1, Pmm1, Mrtfb, Rps29, Rpl27, Sult1a1, Prob1, Jmjd1c, Rgs9, Htra1, Cetn4, Dpp4, Serpine1, Adam7, Pde4d, Sgk1, Pmel, Slc35a4,
Apbb3, Trak1, Eef1d, Cers5, Prkag1, Klf15, Defb13, Lars2, Abl2, Defb10, Ywhab, Cyb561, Chd1l, Cd47, Dnase1l2, Etnk1, Ica1, Hectd1, B3galnt2, Rprml, Wdr93, Pex11a, Trim2, Prdm10, Rest,
Lbp, Apobec3, Cd52, Tns2, Cldn34c4, Hmgcl, Spink8, Folh1, Bbs4, Gdpd1, Pdxk, Tmem167b, Eci2, Zfp740, Lcn12, Psme4, Pacsin2, Apof, Suox, Clec9a, Mapk1, Isyna1, Gemin5, Ly6a, Edn1,
Acot11, Nrtn, Fitm2, Csad, Rnaseh2a, Snx1, Lsm6, Stx7, Eppin, Or55b3, Xlr4c, Tmcc2, Cyb5r3, Ism1, Nfyb, Snx10, Arhgap32, Zfp788, Lgi3, Rpl3l, Shmt1, Trib1, Tiam2, Faim2, Pigh,
Rapgef3, Adgrf5, Myo10, Ces1f, Plekha7, Tbc1d22a, Pou2af3, Ikbkg, Hdac7, Flna, Usp14, Grhl2, Bsdc1, Trank1, H2aj, Tead4, Xlr4a, Sfi1, Hpgd, Ehbp1, Tmem260, Nadk, Krt8, Ly6f, Tmem52,
Oser1, Arhgap28, Slx4ip, Dpy19l4, Pde6b, Nfam1, Dnal1, Got1, Emd, Slc46a1, Dhodh, Ovol1, Wasf2, Tm9sf2, Inmt, Slc26a8, Mapk14, Pafah2, Pax8, Ubxn10, Mcm7, Ap4m1, Tspyl2, Wfdc11, Eif2ak4,
Gpr157, Isg20, Fga, Gpt2, Nipal1, Hbs1l, Gpr82, Dgkz, Deptor, Gabarapl1, Ffar4, 9230112D13Rik, Ccdc30, Ly6c1, Tcstv2b, Tcim, Aox1, Nipsnap3a, Slc7a4, Vmn2r111, Sh3d19, Tirap, AY761185, Itpr3, Col6a6,
4930503B20Rik, Dock7, Dsc2, Tex261, Anxa4, Slc7a1, Ripk3, Evx1, Ifrd1, Vmn2r112, Rcc1, Defb20, Slc13a2, 2300002M23Rik, Il18r1, Akr1b10, Scin, Ccdc192, B3gnt8, Pax5, Tas2r126, Atp2a2, Coro6, Gm5795, Gm3012,
Gm10413, Rbfox2, Apol6, Lpo, Ccdc71, Ghrhr, Mobp, Josd1, Cited4, Fam3a, Golph3, Nhsl1, Rnase9, Slc37a4, Sh2d4b, Brwd1, Cltc, Alkbh2, Orm1, Plac8, Cep192, Serpina3m, Pls3, Dop1b, Crebzf,
Zfp592, Lipi, Eva1a, Gpd1, Nipal2, Dapl1, Gm5148, Ccl17, Gstm6, Vmn2r4, Zfp948, Zfp13, Syt12, Baat, Knstrn, Ifi44l, Elfn2, Gcnt2, Rab17, Slc68a2, Cdr2, Akap1, Zfp661, Mrps5, 2900026A02Rik,
S100a3, Vmn2r116, Fthl17a, Hnrnpd, Ugt1a2, Ddit4, Frk, Sik1, H4c17, Atp8b3, Clcn7, Cobll1, Dctn6, Ptgds, Afmid, Ggt1, Lypd8, Hopx, Hcls1, Gadd45a, Nxnl2, A630095N17Rik, Ptprk, Retreg1, Hjurp,
A730008H23Rik, Zbtb7b, Lcn6, Polr3b, Atosb, Pet117, Kat14, 4930590J08Rik, Osbpl1a, Depp1, Egln2, Il6ra, Arfgap1, Abhd1, Slc25a3, Gna11, Uba7, Ngef, Neu2, Txnrd1, Pgf, Dele1, Eif4ebp1, Narf, Prkag2,
Bricd5, Cyp4f15, Ctnna1, Ilf2, Speer4d, Cyp2t4, Phyhd1, Cited2, Scfd2, Cyp2b10, Cspg4, Snapc2, Hsd3b7, Elovl2, Ppfibp2, Fam107a, Hif1a, Anapc15, Pear1, Pkig, Tmt1a, Mynn, Rab15, Rgs3, Sytl3,
E2f5, Cyth1, Ttc23, Vps13d, Usp38, Pbk, Tcstv3, Tbc1d2, Sfmbt2, Dgka, Zfp91, Lpxn, Gjb4, Sult1b1, Kmt2a, Srgn, Spmip9, Tmed4, B4galnt2, Ccbe1, Tbce, Tmem140, Dusp18, 4921536K21Rik, Zfat,
Fam13a, Mios, Elovl4, Serpinb5, Wdr81, Pkmyt1, Tlcd1, Nek8, Pip5k1c, Syt8, Sult1e1, Naaa, Ell2, Zfyve28, Cfap99, Crnn, Btg3, Cpne5, Nmnat2, Txnip, Anxa3, Vsx2, Syn2, Amotl1, Tnip3,
Txndc2, Pkp3, Rabgef1, Tjp2, Tbc1d1, Zdhhc23, Fbxo4, Ubr2, Stfa3, Smim14, Odf2, Tspan14, Tcstv1b, D830030K20Rik, Tmem267, Itprid1, Naa80, Duxbl1, H2-M9, Dynlt2a2, Dynlt2a3, Ercc1, Wdr25, Wars1, Por,
Fcrl1, Eddm3b, Hyal1, Fmo6, Npm2, Gbp2, Mbd2, Vmp1, Usp2, Ttpa, Cyp2j11, Ap1g1, Gprc5a, Btg1b, Maff, LOC100861969, Nxpe3, Mrpl45, Mlec, Zbtb8a, Chdh, Abhd2, Trappc2l, Galns, Aptx,
Ces1d, Pole4, S100a10, Zic5, Bhlhe40, Lrrc56, Hras, Setd4, Rnase13, Rps3a1, Rbbp8nl, Lrrc1, Lrit3, Htr1b, Zfp143, Treh, Capn13, Nod1, Wfdc9, Clcn3, Arhgap26, Pnpla7, Sema4d, Ppp2r3a, Lnx1,
Or10aa1, Tomm22, Tcte3, Tmem71, Ccno, Slc34a1, Tcstv1a, Sbf2, Leap2, Teddm1b, Uckl1, B3gnt3, Btg1c, Slc17a8, Krt5, Gm7361, Defb51, Tatdn2, Dst, Ankrd22, Sh3glb2, Mylk3, Rnf39, Defb9, Rin1,
Plcd1, Jag2, Cwc22, H1f7, Dysf, Map3k7cl, Cbr2, Sack1h, Zfp599, Dhx32, Ermardl2, Dera, Rcan1, Mrpl23, Eapp, Lpp, Notch4, Hsdl2, Fetub, Wfdc6a, Fau, Mia2, Ccdc38, Tspan11, Adamts14,
Fam107b, Cndp1, Atf7ip, Mks1, Tenm4, Shroom3, Sod3, Slc15a2, Klf10, Ubxn2b, Cast, Mtmr2, Adgrf4, Svip, Cimip3, Rab11fip3, Morf4l2, Csnk1d, Gm10408, Hnmt, Pde4a, Reep4, Odad4, Spock1, Jade1,
Tmc2, Snx29, Pkib, Mrpl44, Acyp1, Tex14, Ppp1r1b, Dao, Lhx4, Tpp2, Gpx5, Cnot6, Utp25, Psmd6, Gdnf, Tmem41a, Nalcn, Cryba2, Pla2g12a, Bcas1, Defb34, Klf3, Guca2b, Cldn8, Ap5b1,
Anxa5, 1810062G17Rik, Hspa4l, Gnmt, Gpt, Tigit, Slc25a45, Ceacam10, 1110002E22Rik, Acy3, Prkx, Tnk2, Ubac2, Trim7, Zfp488, Ermard, Cenpu, Slco1a5, Ndufv2, Dab2, Serpina3i, Itk, Eif1ax, E030018B13Rik, Rps27l,
Bbs9, Errfi1, Asic4, Ubb, Ttc39c, Serpina16, Igfn1, Krt79, Plscr2, Rad54l2, Ermardl1, Mpc1, Camk2n1, Evpl, Pgk1, Kcng3, Srxn1, Mcrip2, Ncdn, AU040320, Dpep1, Psapl1, Irf1, Srpk2, Slc68a1,
Krt6a, Ostc, Nat2, Slc29a1, F3, Rassf9, Krt16, Tmem250, Snu13, Get4, Trim13, Ildr1, A630001G21Rik, Efcab9, Klhl38, Dcxr, Foxk2, Rtp3, Skint8, Mrps23, Zfp809, Coq8b, Arap3, Bptf, AI661453,
Ly6g2, Slc6a12, Gimap8, Fam168a, Slc60a2a, Pdss1, Golga3, Pde6h, Dus3l, Hepacam2, Gm10654, Igsf9, Mill1, Vps26c, Mxra8, Nt5c2, Sorbs3, Kmt5c, Tle3, Sptb, Acox2, Prelid3a, Il31ra, Ugt1a6b, Cnot8,
Samhd1, Crb3, Atxn7l1, Itga3, Tmbim4, Tubb4b, Spag17, Mob4, Ca14, Lrcol1, Apol7a, Ugt1a6a, Vwa2, Nuf2, D5Ertd579e, Prag1, Kmo, Ces2g, Cry2, Dlat, Them7, Aldh3b2, Gipc2, Vipr1, Lyzl4,
Uxt, Calm2, Acadm, Hmgcll1, Cd160, Tedc1, Dmxl2, Adamts10, Bdh1, Gtf2ird2, Sgms1, Dusp6, Dnajc11, B3galt9, Perp, Tepsin, Ndufaf8, Arsg, 9530002B09Rik, Nhsl3, Tprkb, Lao1, Gm27021, Emc8, Cox4i1,
Slc35e4, Glo1, Calml3, Nckipsd, Melk, Ralbp1, Pkp4, Ccdc148, Agrp, Spata2l, Tnfaip8, Ablim1, Kifc3, Cln3, Apobr, Skint3, Agps, Mlip, BC029722, Izumo1r, Tmem134, Aip, Itga9, Agfg2, Per2,
Tssk6, Ndufa13, Ifi202b, Zfp866, Atp2b3, Pak6, Sprr1a, Or2w25, Cyp1b1, Proc, Tpt1, Or8b4, Cmtm8, Faxdc2, Cdcp1, Mip, Lrrc10b, Fnbp1, Abo, Tfap2b, Limd2, Tax1bp1, Phf20, Tnfaip3, Acvr1c,
Mideas, Pias2, Allc, Itm2b, Gsn, Ppt2, Wdr38, Gm21083, Or5k16, Frat2, Cse1l, Emp1, Morf4l1, Nxpe4, Gm3488, Vps13b, Gnb1l, Atf3, Clic3, Tiam1, Nit2, Triml1, Spata31e2, Rdh7, Dnajb1,
Upf2, Ptpn22, Pla1a, Eif1ad, Cldn4, Banf1, Zfp532, Lpin2, Cd80, Mta3, Anxa8, Slc6a19, Pdzk1, Otulinl, Klra2, Foxn1, Frg2f1, Foxj3, Susd6, Cav2, H4f16, Prdm2, Pla2g4b, Ccsap, Asb11,
Adck2, Gemin4, Dbil5, Tlcd4, Endou, Aoc1l3, Rchy1, Lamc2, Tmprss4, Ppp1r3b, Faf1, Ugt3a2, S100a9, Nod2, Acsm5, Slc33a1, Spg11, Rgs12, Hsd17b4, Gpn3, Fam216a, Arhgef10l, Urah, Gne, Glt28d2,
Cdk5, Il15, H2ac19, H2ac18, Acadl, Shroom4, Mr1, Ist1, Ca13, Vwa1, Smdt1, Hoxd9, Map2k6, Igsf6, Diaph3, Zc3h6, Uchl1, Tubb6, Ncf2, Ip6k1, Lpar6, Defb6, Tpst2, Dtwd2, Psat1,
Bnip1, Bag2, P2ry1, Gsta1, Nup54, Naga, Fyco1, Proser2, Lrp1, Sec23ip, Cers3, Rccd1, Mtrnr2l7, Ankrd65, Cadm4, Plek2, Fam3d, Baz2b, Serpinb10, Cfap20, Rpl5, Gchfr, Bphl, Plekha1, Tyw5,
Nfkbiz, Maip1, Rtn4, Gm3317, Nfat5, Smim5, H2-T24, Sertad2, Fkbpl, Tbcel, Shoc2, Bbip1, Tk1, Dmrtc1c2, Dmrtc1c1, Krtap2-4, Ccni, 2010109A12Rik, Slc5a6, Mtf2, Atraid, Sdsl, Laptm4a

Factor: Ar (androgen receptor)
